Organism: Mus musculus
Source: Gene Ontology annotations
Aspect: biological process
Evidence codes: IDA direct assay; IEA electronic annotation; ISO sequence orthology; ISS sequence or structural similarity

Genes annotated directly (7):
- Letm1 (leucine zipper-EF-hand containing transmembrane protein 1): involved in, IDA PMID:27669901
- Lrrc8c (leucine rich repeat containing 8 family, member C): involved in, IDA PMID:29769723
- Twnk (twinkle mtDNA helicase): involved in, IEA; ISO
- Yme1l1 (YME1-like 1 (S. cerevisiae)): involved in, IEA; ISO
- Lrrc8a (leucine rich repeat containing 8A VRAC subunit A): involved in, IDA PMID:29769723; IEA; ISO
- Nme4 (NME/NM23 nucleoside diphosphate kinase 4): involved in, ISO
- Fignl1 (fidgetin-like 1): involved in, IEA; ISO

Genes annotated directly: involved in, ISS; IEA; ISO (7):
Lrrc8d Mat2a Nme1 Nme3 Prps2 Spast Ugdh

GO term: protein hexamerization
The formation of a protein hexamer, a macromolecular structure consisting of six noncovalently associated identical or nonidentical subunits.
Identifier: GO:0034214
Synonyms: protein hexamer assembly; protein hexamer biosynthesis; protein hexamer biosynthetic process; protein hexamer formation
Parent terms: is a protein complex oligomerization
